# PD120671

Organism: Homo sapiens
Source: Probes & Drugs

Targets (7):
- APEX1 (apurinic/apyrimidinic endodeoxyribonuclease 1): biochemical pActivity 4.85
- KDM4E (lysine demethylase 4E): biochemical pActivity 4.55
- KMT2A (lysine methyltransferase 2A): biochemical pActivity 4.55
- LMNA (lamin A/C): biochemical pActivity 8.46
- MAPT (microtubule associated protein tau): biochemical pActivity 4.55
- MEN1 (menin 1): biochemical pActivity 4.55
- POLB (DNA polymerase beta): biochemical pActivity 4.9
